Organism: Homo sapiens
Source: Enrichr library PheWeb 2019
Set type: genes mapped to variants associated with a trait
Resource: http://pheweb.sph.umich.edu/

Genes (30):
- AC009403.2
- AKAP17A (A-kinase anchoring protein 17A)
- ANAPC1 (anaphase promoting complex subunit 1)
- BACH2 (BACH transcriptional regulator 2)
- COL6A1 (collagen type VI alpha 1 chain)
- DOK5 (docking protein 5)
- DYSF (dysferlin)
- ENSG00000180071
- FOXO1 (forkhead box O1)
- IL2RB (interleukin 2 receptor subunit beta)
- JAM3 (junctional adhesion molecule 3)
- KANK1 (KN motif and ankyrin repeat domains 1)
- LTO1 (LTO1 maturation factor of ABCE1)
- NPVF (neuropeptide VF precursor)
- NPY (neuropeptide Y)
- PDZRN4 (PDZ domain containing ring finger 4)
- PITPNC1 (phosphatidylinositol transfer protein cytoplasmic 1)
- PLEKHA2 (pleckstrin homology domain containing A2)
- PREP (prolyl endopeptidase)
- QSOX1 (quiescin sulfhydryl oxidase 1)
- RASGEF1B (RasGEF domain family member 1B)
- ROBO2 (roundabout guidance receptor 2)
- RREB1 (ras responsive element binding protein 1)
- RXFP2 (relaxin family peptide receptor 2)
- SEMA4D (semaphorin 4D)
- SEPTIN9 (septin 9)
- SPEF2 (sperm flagellar and cilia associated 2)
- TTLL5 (tubulin tyrosine ligase like 5)
- UMODL1 (uromodulin like 1)
- WNT11 (Wnt family member 11)

Gene list: Other disorders of urethra and urinary tract
